Organism: Homo sapiens
Source: miEAA, GO Annotations indirect mature

microRNAs (19):
- hsa-miR-10a-5p
- hsa-miR-10b-5p
- hsa-miR-1298-5p
- hsa-miR-130b-5p
- hsa-miR-26b-5p
- hsa-miR-30c-5p
- hsa-miR-330-3p
- hsa-miR-339-5p
- hsa-miR-3620-3p
- hsa-miR-4311
- hsa-miR-4433a-5p
- hsa-miR-4433b-5p
- hsa-miR-4693-3p
- hsa-miR-574-5p
- hsa-miR-6748-3p
- hsa-miR-6818-5p
- hsa-miR-6835-3p
- hsa-miR-6867-5p
- hsa-miR-6871-3p

microRNA set: modification of dendritic spine (GO:0098886)
